Organism: Homo sapiens
Source: Harmonizome dataset Reactome Pathways 2024
Set type: pathway
Association: protein-pathway associations from curated pathways
Measurement: association by literature curation

Genes (87):
ABCC1, ABCC3, ABCF2, ABCG2, ADRM1, AREG, ATF4, BACH1, BCL2, BCL2L1, BTRC, CCL2, CDKN2A, CREBBP, CUL1, CXCL8, EGF, EP300, G6PD, GCLC, GCLM, GSK3B, GSR, GSTA1, GSTA3,
HMOX1, IDH1, KEAP1, MAFG, MAFK, ME1, MYC, NFE2L2, NFKB1, NOTCH1, NQO1, PDGFA, PGD, PRDX1, PRKAA2, PSMA1, PSMA2, PSMA3, PSMA4, PSMA5, PSMA6, PSMA7, PSMB1, PSMB2, PSMB3,
PSMB4, PSMB5, PSMB6, PSMB7, PSMC1, PSMC2, PSMC3, PSMC4, PSMC5, PSMC6, PSMD1, PSMD11, PSMD12, PSMD13, PSMD14, PSMD2, PSMD3, PSMD6, PSMD7, PSMD8, RBX1, RELA, RPS27A, SEM1, SKP1,
SLC7A11, SOD3, SP1, SQSTM1, SRXN1, TALDO1, TKT, TXN, TXNRD1, UBA52, UBB, UBC

Gene list: Nuclear events mediated by NFE2L2
Link: https://reactome.org/PathwayBrowser/#/R-HSA-9759194
